# cellular response to hypoxia

Organism: Homo sapiens
Source: Harmonizome dataset GO Biological Process Annotations 2025
Set type: biological process
Association: gene-biological process associations from curated gene annotations
Measurement: association by literature curation

Any process that results in a change in state or activity of a cell (in terms of movement, secretion, enzyme production, gene expression, etc.) as a result of a stimulus indicating lowered oxygen tension. Hypoxia, defined as a decline in O2 levels below normoxic levels of 20.8 - 20.95%, results in metabolic adaptation at both the cellular and organismal level. (Gene Ontology, GO_0071456)

Genes (78):
HP1BP3, RPTOR, UBQLN1, MINDY4, TBL2, EPAS1, ZFP36L1, VHL, NFE2L2, P4HB, EGLN1, PPARG, AQP3, PTGIS, NKX3-1, TP53, FABP1, LMNA, SCN2A, PDZD2, HIF1A, VEGFA, PGK1, SUV39H2, ANGPT4,
BMP7, HYOU1, MGARP, SFRP1, NDRG1, PDK3, EGLN3, PINK1, SLC8A3, NOP53, NDNF, TERT, BNIP3, ADAM8, GATA6, AK4, NOTCH1, TWIST1, SUV39H1, FAM162A, KCND2, TGFB1, MYC, BBC3, BAD,
SIRT1, MDM2, NGB, PTGS2, HIF3A, MDM4, RORA, RGCC, FMN2, MTOR, PDPK1, ADO, CPEB2, MT3, TIGAR, HILPDA, CPEB1, BNIP3L, PMAIP1, OPRD1, ACAA2, HIPK2, SIRT2, NPEPPS, CITED2,
MLST8, RTN4, EGLN2

Link: http://amigo.geneontology.org/amigo/term/GO:0071456
